Set: Tranylcypromine
Species: Homo sapiens
Database: Harmonizome dataset CTD Gene-Chemical Interactions
Description: An alkylamine that has formula C9H11N. (Chemical Entities of Biological Interest Ontology, CHEBI_9652)
Link: http://ctdbase.org/detail.go?type=chem&acc=D014191
Set type: chemical
Association: gene-chemical associations by manual literature curation
Measurement: association by literature curation

Genes (14):
POR, CYP2J2, BCL2, BAX, CASP3, CYP3A4, CYP2D6, CYP2C8, CYP2A6, CYP2C9, CYP2E1, CYP2C19, CYP2B6, CYP1A2
